microRNA set: Otol1
Species: Mus musculus
Database: miEAA, miRTarBase mature

microRNAs (4):
mmu-miR-702-3p mmu-miR-501-5p mmu-miR-1897-3p mmu-miR-3064-3p
